Organism: Macaca mulatta
Source: Gene Ontology annotations
Aspect: biological process
Evidence codes: IEA electronic annotation

Genes annotated directly (2):
- HAVCR2 (hepatitis A virus cellular receptor 2): involved in, IEA
- MAMU-E (major histocompatibility complex, class I, E): involved in, IEA

GO term: natural killer cell tolerance induction
Tolerance induction of natural killer cells.
Identifier: GO:0002519
Synonyms: NK cell tolerance induction
Parent terms: is a tolerance induction
